# Nlk

Organism: Mus musculus
Source: miEAA, NPInter mature

microRNAs (52):
mmu-miR-126a-5p mmu-miR-129-2-3p mmu-miR-130b-3p mmu-miR-148a-3p mmu-miR-148b-3p mmu-miR-152-3p mmu-miR-186-3p mmu-miR-1906 mmu-miR-1931 mmu-miR-199a-3p mmu-miR-199b-3p mmu-miR-19a-3p mmu-miR-19b-3p mmu-miR-205-5p mmu-miR-21a-3p mmu-miR-25-3p mmu-miR-27a-3p mmu-miR-27b-3p mmu-miR-29a-3p mmu-miR-29b-3p mmu-miR-29c-3p mmu-miR-300-3p mmu-miR-32-5p mmu-miR-325-3p mmu-miR-33-3p
mmu-miR-335-3p mmu-miR-339-3p mmu-miR-342-3p mmu-miR-34a-5p mmu-miR-34b-3p mmu-miR-34c-3p mmu-miR-350-3p mmu-miR-363-3p mmu-miR-367-3p mmu-miR-369-3p mmu-miR-376b-3p mmu-miR-377-3p mmu-miR-409-3p mmu-miR-410-3p mmu-miR-449a-5p mmu-miR-449b mmu-miR-449c-5p mmu-miR-466g mmu-miR-500-3p mmu-miR-501-3p mmu-miR-669e-5p mmu-miR-673-3p mmu-miR-6901-5p mmu-miR-767 mmu-miR-770-3p
mmu-miR-92a-3p mmu-miR-92b-3p
